Guillain-Barre syndrome
Homo sapiens, DISEASES (Jensen lab), knowledge channel; confidence from 1 to 5

An autoimmune disease of peripheral nervous system that causes body's immune system to attack part of the peripheral nervous system.

Identifier: DOID:12842
Synonyms: acute autoimmune neuropathies; Acute Autoimmune Neuropathy; Acute Infectious Polyneuritis; acute infective polyneuritis; Acute Inflammatory Demyelinating Polyradiculoneuropathy; acute inflammatory demyelinating polyradiculopathy
Parent terms: is a autoimmune disease of peripheral nervous system; is a syndrome; is a polyradiculoneuropathy

Genes annotated directly (1):
- TNF (tumor necrosis factor): confidence 5, MedlinePlus
